pharynx skeletal muscle
Mus musculus, Alliance of Genome Resources curated wild-type expression

Identifier: EMAPA:18963
Parent terms: is a neck muscle; part of pharynx
Child terms with annotated genes: infrahyoid muscle (2); palatopharyngeus (1)
Aspect: anatomical structure

Genes expressed here (1):
- Rapgef5 (Rap guanine nucleotide exchange factor (GEF) 5): (TS24, RNA in situ) PMID:31163262; (TS23, RNA in situ) PMID:31163262

Further genes annotated to more specific terms (3):
Mstn Myod1 Pitx2
